Transcription factor: ZNF23 (zinc finger protein 23)
Species: Homo sapiens
Database: ChEA3 tissue library, endocrine glands
Content: genes co-expressed with the factor in samples of this tissue

Co-expressed genes (300):
ERMAP, SLC22A4, LINC03040, H3C4, TMCO5B, FAM182B, GPR146, ERICH3, SLC17A4, AC004019.10, CTD-2313D3.1, H1-12P, ELOBP1, RP11-350E12.5, AC136612.1, CD46P1, EEF1A1P27, RP11-363H12.1, EPB42, MEIKIN, BTNL2, RP11-428F18.2, TSPO2, TRIM10, VN1R48P,
SPTA1, RP11-76H14.2, CCRL2, PDCL2, CLIC4P1, TRBV5-1, SEMG2, MTCYBP22, RP11-42O15.2, ARG1, CT45A6, RP11-47F1.1, RAD17P1, COPS8P2, CA8, CIBAR1P1, GS1-542M4.3, RP11-700F16.2, SLC25A38P1, RHAG, FTLP15, CTC-756D1.1, DMRTB1, CR1L, HNRNPA1P41,
RPL12P30, GPHA2, HIGD1AP16, FRG1FP, SMIM45, NOL4, ABCC13, GYPB, CRIP3, AC005086.1, SMIM5, RP11-791G16.2, RP11-147K6.1, KLHL34, BPGM, SERPINI1, TMCC2, RP11-64D22.1, EFCAB8, RP1-102E24.1, PTGES3P3, RP11-1018J11.1, PAX4, AC019129.1, HOXB5,
CCDC174, VCF2, ZCWPW1, IPO8P1, ESX1, PHOSPHO1, HBM, RP11-347H15.5, YPEL3, SDCBPP3, GYPA, RP1-99E18.2, HMBS, ST6GALNAC1, ABCG2, GPR22, RP11-402J6.3, RPLP0P7, ACTG1P21, DPCD, RP11-697N18.3, AC074121.4, UBBP5, RPL7P24, ELAVL3,
ZNF746, ASAH2, AL031664.1, RPL30P4, NKPD1, TCP11L2, H2AZP3, RP3-454G6.2, DYDC2, NFE2, RP11-270C12.3, GIP, GRAP2, IBA57, CISD2, NLRP7, NDUFB4P11, AIRE, CT47A12, DPM2, ICAM4, NPM1P39, SACK1E, CTD-3092A11.1, CCDC13,
FTH1P20, RSPH9, RP11-134E15.2, HOXB13, RP11-364B6.2, IQCF1, AC007040.11, SOX6, RNF19A, RPL13AP25, LYL1, PIM1, AHSP, NPM1P25, CYP1A2, AC241377.1, OR8B5P, ACTBP1, TMIE, E2F4, RP11-82H13.2, SIRT7, ZMYM6, RP11-218E15.1, SMIM1,
USP15, RPS3AP25, GSKIP, VWCE, TTBK1, CAGE1, SLC8A2, ACHE, ZNF560, CCNYL2, ACSL6, TUBBP6, ADCY10P1, RP11-466F5.6, SULT1C5P, AL513412.1, SEPSECS, RP11-55K22.2, AC074141.3, ZNF732, CYP4X1, INTS6L, RAD17, MLLT3, ZNF80,
MYH6, FECH, NPFF, ERICH1, OR4A14P, ZNF517, RP3-507I15.1, TCEAL6, PPIAP31, INCA1, GYPE, HERC2P9, AP003419.11, KSR2, SORBS1, RP11-254A17.1, TNRC18P3, RP11-548H18.2, NPRL3, MAP2K3, CSPG4P5, ARL4AP1, MOSPD1, ZNF501, TAT,
USP6, RAB3IL1, FAM162B, GABARAPL2, NKD2, WDR46, NMUR1, RPL31P11, ZNF534, GAB1, KRIT1, CEP250, TERF2IP, TMEM62, MPP1, SDE2, TRAPPC6B, TMEM131L, TMEM200B, XPO7, HBQ1, CDX1, SHD, AC092155.1, DYNC1LI1,
GID8, CNGB1, SLC4A1, RPLP1P6, HECTD3, DCUN1D1, GATA1, RP13-492C18.2, BMP2K, RP11-571F15.2, ASB7, EDA2R, ZNRD2, TUBA3E, CCDC66, RP3-468K18.7, F2RL2, NPIPB11, ZNF569, BRD9, SLC6A9, ANKRD9, OSBP2, ADRB3, CNNM1,
CHURC1, GRIN2B, CENPS-CORT, CTC-340A15.1, CASP10, MIGA1, PRORY, MOB1B, ANKRD55, CYP4F62P, ELOA2, DCAF12, TRIM23, MAU2, PPP2R2C, MED21, FBXO9, ARL4A, PDCD2, RNF182, TBCC, GPAA1P2, TPRXL, ACTL11P, PIM2,
USP32P2, ANK1, MORN4, IGSF9, HERC2P2, TTLL1, ACSBG1, BHMT, RP11-468E2.4, ARHGEF39, CALB1, CDH8, COL19A1, CNTD1, RBP7, PPIAL4G, RBM38, CD300E, CEACAM22P, SEC62, PPP3CB, BCCIP, TRIM71, OTC, CCDC38
